Organism: Gallus gallus
Source: Gene Ontology annotations
Aspect: biological process
Evidence codes: IBA biological aspect of ancestor; IEA electronic annotation

Genes annotated directly (2):
- A0A8V0ZMJ5: involved in, IEA; IBA
- GIT1 (G protein-coupled receptor kinase interacting ArfGAP 1): involved in, IEA; IBA

Genes annotated directly: involved in, IEA (13):
ARFGEF1, ARFGEF2, ARFGEF3, CYTH1, CYTH3, CYTH4, FBXO8, GBF1, IQSEC1, IQSEC3, PSD, PSD2, PSD3

GO term: regulation of ARF protein signal transduction
Any process that modulates the frequency, rate or extent of ARF protein signal transduction.
Identifier: GO:0032012
Parent terms: is a regulation of small GTPase mediated signal transduction
Regulates: regulates ARF protein signal transduction
